congenital disorder of glycosylation type IIbb
Xenopus laevis, Alliance of Genome Resources disease annotations

A congenital disorder of glycosylation type II that is characterized by global developmental delay, severely impaired intellectual development, microcephaly, epilepsy, facial dysmorphism, and variable neurologic findings and that has material basis in homozygous mutation in the COG3 gene on chromosome 13q14.

Identifier: DOID:0051047
Synonyms: CDG2BB; CDG IIbb; CDGIIBB
Parent terms: is a congenital disorder of glycosylation type II; is a autosomal recessive disease
Evidence codes: IEA electronic annotation

Associated genes (2):
- cog3.L (component of oligomeric golgi complex 3 L homeolog): implicated via orthology, IEA based on COG3 (Hsa)
- cog3.S (component of oligomeric golgi complex 3 S homeolog): implicated via orthology, IEA based on COG3 (Hsa)
